Gene set: INTERFERON BETA-1B
Species: Homo sapiens
Database: Harmonizome dataset DGIdb Drug Targets 2026
Link: https://dgidb.org/results?searchType=drug&searchTerms=INTERFERON BETA-1B
Set type: drug
Association: protein-drug associations by data aggregation and curation
Measurement: association by data aggregation

Genes (10):
- IRF6 (interferon regulatory factor 6)
- GAPVD1 (GTPase activating protein and VPS9 domains 1)
- ZNF697 (zinc finger protein 697)
- CD58 (CD58 molecule)
- FHIT (fragile histidine triad diadenosine triphosphatase)
- IFNAR2 (interferon alpha and beta receptor subunit 2)
- IFNAR1 (interferon alpha and beta receptor subunit 1)
- HLA-DQA1 (major histocompatibility complex, class II, DQ alpha 1)
- IL2RA (interleukin 2 receptor subunit alpha)
- IL2 (interleukin 2)
